# PMC8164853-ACN3-8-1279-s006.xlsx-GMLs Down miRNAs-Up DEGs-Supplementary File 7

Organism: Homo sapiens
Source: Enrichr library Rummagene signatures
Set type: gene sets mined from supplementary tables of open-access papers
Resource: https://rummagene.com/

Labelled up (77):
ADAM11, ADAM19, ADAMTS13, AGPAT3, ALDOB, ALS2CL, C1QTNF9, C1QTNF9B, CAND2, CCR8, CIDEC, CMTM1, CNR1, COL24A1, COL5A2, COPS7B, CRACDL, CSH1, CSH2, CSHL1, CTLA4, CYP26B1, DLGAP1, DMRT3, DMRTB1,
E2F5, ELK4, ENTPD6, ENTPD7, ENTREP3, EPHA7, ESM1, FHIP2A, FRMD4A, GH1, GH2, GIT2, GRB14, HAPLN4, HMGCS2, HOXA5, HYAL3, HYAL4, IGF2BP1, ITGA4, LHX6, LRATD1, LRRC45, METTL15, METTL15P1,
MKLN1, NCKIPSD, NPR2, NQO2, P2RX5, PAPPA, PSPC1, QTMAN, RANBP10, RITA1, SCAMP5, SEC22C, SLC52A1, SLC52A2, SPTSSB, SRCAP, SVIP, TEPSIN, TLCD3B, TNFAIP1, TSTD2, UNC119B, VCF1, VMA21, WNT4,
WTAP, ZNF362

Study: PMC8164853
